Organism: Mus musculus
Source: Mouse Genome Informatics, Mammalian Phenotype annotations of single-gene genotypes

Genes whose perturbation gives this phenotype (13):
- Bmp4 (bone morphogenetic protein 4): Bmp4<tm2Blh>/Bmp4<+> PMID:16624858
- Bmp5 (bone morphogenetic protein 5): Bmp5<se>/Bmp5<se> PMID:24539717
- Cdx1 (caudal type homeobox 1): Cdx1<tm1Pgr>/Cdx1<tm1Pgr> PMID:14660544; Cdx1<tm1Lhn>/Cdx1<tm1Pgr> PMID:14660544
- Col12a1 (collagen, type XII, alpha 1): Col12a1<tm1Debi>/Col12a1<tm1Debi> PMID:21670218; Col12a1<tm1Debi>/Col12a1<tm1Debi> PMID:24334604
- Grhl3 (grainyhead like transcription factor 3): Grhl3<tm1Jane>/Grhl3<tm1Jane> PMID:14608380
- Hgs (HGF-regulated tyrosine kinase substrate): Hgs<tn>/Hgs<tn> PMID:6024256
- Hvf: Hvf/Hvf<+> PMID:30283900
- Mdfi (MyoD family inhibitor): Mdfi<tm1Krt>/Mdfi<tm1Krt> PMID:9799236
- Pip4k2b (phosphatidylinositol-5-phosphate 4-kinase, type II, beta): Pip4k2b<Gt(Betageo)1Lca>/Pip4k2b<Gt(Betageo)1Lca> PMID:15143198
- Rarg (retinoic acid receptor, gamma): Rarg<tm1Ipc>/Rarg<+> PMID:14660544; Rarg<tm1Ipc>/Rarg<tm1Ipc> PMID:14660544
- Rpl38 (ribosomal protein L38): Rpl38<Rbt>/Rpl38<+> PMID:8995757
- Spry2 (sprouty RTK signaling antagonist 2): Spry2<tm1.1Mrt>/Spry2<tm1.1Mrt> PMID:34423857
- Twsg1 (twisted gastrulation BMP signaling modulator 1): Twsg1<tm1.1Mboc>/Twsg1<tm1.1Mboc> PMID:15013800

Further genes annotated to more specific terms (2):
Lasp1, Pofut1

Phenotype: abnormal vertebral spinous process morphology
any structural anomaly of the dorsal projection of the vertebral arch that projects backward and downward from the junction of the laminae, and serves for the attachment of muscles and ligaments
Identifier: MP:0004601
Synonyms: abnormal dorsal spine; abnormal vertebral spine
Parent terms: is a abnormal vertebral arch morphology
Child terms with annotated genes: absent vertebral spinous process (2)
